Organism: Homo sapiens
Source: CellMarker 2.0
Tissue: Brain
Condition: normal

Marker genes (4):
- ZNF703 (zinc finger protein 703): single-cell sequencing (PMID 27339989)
- LRRC38 (leucine rich repeat containing 38): single-cell sequencing (PMID 27339989)
- PVALB (parvalbumin): single-cell sequencing (PMID 27339989)
- RPH3AL (rabphilin 3A like (without C2 domains)): single-cell sequencing (PMID 27339989)

Cell type: Lake et al.Science.In6, Brain
Cell Ontology: CL:0000540
Papers: Neuronal subtypes and diversity revealed by single-nucleus RNA sequencing of the human brain. Science (New York, N.Y.) 2016 (PMID 27339989)
